microRNA set: JMY
Species: Homo sapiens
Database: miEAA, NPInter precursor

microRNAs (2):
hsa-mir-122, hsa-mir-206
